Organism: Homo sapiens
Source: Harmonizome dataset HPO Gene-Disease Associations
Set type: phenotype
Association: gene-phenotype associations by mapping disease genes to disease phenotypes
Measurement: association by data aggregation

Genes (109):
- ABCD3 (ATP binding cassette subfamily D member 3)
- AKT1 (AKT serine/threonine kinase 1)
- ALPL (alkaline phosphatase, biomineralization associated)
- ALX4 (ALX homeobox 4)
- ARSB (arylsulfatase B)
- ATRX (ATRX chromatin remodeler)
- BLM (BLM RecQ like helicase)
- BRAF (B-Raf proto-oncogene, serine/threonine kinase)
- BRCA2 (BRCA2 DNA repair associated)
- BRIP1 (BRCA1 interacting DNA helicase 1)
- C12orf57 (chromosome 12 open reading frame 57)
- CCDC8 (coiled-coil domain containing 8 subunit of 3M complex)
- CEP57 (centrosomal protein 57)
- CHRNG (cholinergic receptor nicotinic gamma subunit)
- CITED2 (Cbp/p300 interacting transactivator with ED-rich tail 2)
- CNTN1 (contactin 1)
- CUL7 (cullin 7)
- DIS3L2 (DIS3 like 3'-5' exoribonuclease 2)
- DLX3 (distal-less homeobox 3)
- DYM (dymeclin)
- ERCC4 (ERCC excision repair 4, endonuclease catalytic subunit)
- ERF (ETS2 repressor factor)
- FANCA (FA complementation group A)
- FANCB (FA complementation group B)
- FANCC (FA complementation group C)
- FANCD2 (FA complementation group D2)
- FANCE (FA complementation group E)
- FANCF (FA complementation group F)
- FANCG (FA complementation group G)
- FANCI (FA complementation group I)
- FANCL (FA complementation group L)
- FANCM (FA complementation group M)
- FBN1 (fibrillin 1)
- FBN2 (fibrillin 2)
- FGFR2 (fibroblast growth factor receptor 2)
- FGFR3 (fibroblast growth factor receptor 3)
- FIG4 (FIG4 phosphoinositide 5-phosphatase)
- GATA4 (GATA binding protein 4)
- GATA5 (GATA binding protein 5)
- GATA6 (GATA binding protein 6)
- GDF1 (growth differentiation factor 1)
- GJA5 (gap junction protein alpha 5)
- GLI3 (GLI family zinc finger 3)
- HGSNAT (heparan-alpha-glucosaminide N-acetyltransferase)
- HSD17B4 (hydroxysteroid 17-beta dehydrogenase 4)
- IDS (iduronate 2-sulfatase)
- IDUA (alpha-L-iduronidase)
- IFT122 (intraflagellar transport 122)
- IFT43 (intraflagellar transport 43)
- IL11RA (interleukin 11 receptor subunit alpha)
- ITCH (itchy E3 ubiquitin protein ligase)
- JAG1 (jagged canonical Notch ligand 1)
- KLLN (killin, p53 regulated DNA replication inhibitor)
- KPTN (kaptin, actin binding protein)
- LETM1 (leucine zipper and EF-hand containing transmembrane protein 1)
- MAN1B1 (mannosidase alpha class 1B member 1)
- MVK (mevalonate kinase)
- NDN (necdin, MAGE family member)
- NELFA (negative elongation factor complex member A)
- NFIX (nuclear factor I X)
- NKX2-5 (NK2 homeobox 5)
- NOTCH2 (notch receptor 2)
- NPR2 (natriuretic peptide receptor 2)
- NSD1 (nuclear receptor binding SET domain protein 1)
- NSD2 (nuclear receptor binding SET domain protein 2)
- OBSL1 (obscurin like cytoskeletal adaptor 1)
- OFD1 (OFD1 centriole and centriolar satellite protein)
- ORC4 (origin recognition complex subunit 4)
- PALB2 (partner and localizer of BRCA2)
- PEX1 (peroxisomal biogenesis factor 1)
- PEX10 (peroxisomal biogenesis factor 10)
- PEX11B (peroxisomal biogenesis factor 11 beta)
- PEX12 (peroxisomal biogenesis factor 12)
- PEX13 (peroxisomal biogenesis factor 13)
- PEX14 (peroxisomal biogenesis factor 14)
- PEX16 (peroxisomal biogenesis factor 16)
- PEX19 (peroxisomal biogenesis factor 19)
- PEX2 (peroxisomal biogenesis factor 2)
- PEX26 (peroxisomal biogenesis factor 26)
- PEX3 (peroxisomal biogenesis factor 3)
- PEX5 (peroxisomal biogenesis factor 5)
- PEX6 (peroxisomal biogenesis factor 6)
- PIK3CA (phosphatidylinositol-4,5-bisphosphate 3-kinase catalytic subunit alpha)
- PREPL (prolyl endopeptidase like)
- PTEN (phosphatase and tensin homolog)
- RAB39B (RAB39B, member RAS oncogene family)
- RAD51C (RAD51 paralog C)
- RAF1 (Raf-1 proto-oncogene, serine/threonine kinase)
- RNU4ATAC (RNA, U4atac small nuclear)
- SDHB (succinate dehydrogenase complex iron sulfur subunit B)
- SDHC (succinate dehydrogenase complex subunit C)
- SDHD (succinate dehydrogenase complex subunit D)
- SHANK3 (SH3 and multiple ankyrin repeat domains 3)
- SKI (SKI proto-oncogene)
- SLC35D1 (solute carrier family 35 member D1)
- SLC3A1 (solute carrier family 3 member 1)
- SLX4 (SLX4 structure-specific endonuclease subunit)
- SNAP29 (synaptosome associated protein 29)
- SNRPN (small nuclear ribonucleoprotein polypeptide N)
- TBC1D7 (TBC1 domain family member 7)
- TFAP2A (transcription factor AP-2 alpha)
- TMEM216 (transmembrane protein 216)
- TRIM37 (tripartite motif containing 37)
- TWIST1 (twist family bHLH transcription factor 1)
- UBA1 (ubiquitin like modifier activating enzyme 1)
- VDR (vitamin D receptor)
- WDR19 (WD repeat domain 19)
- WDR35 (WD repeat domain 35)
- ZFPM2 (zinc finger protein, FOG family member 2)

Gene set: dolichocephaly
An abnormality of skull shape characterized by a increased anterior-posterior diameter, i.e., an increased antero-posterior dimension of the skull. Cephalic index less than 76%. Alternatively, an apparently increased antero-posterior length of the head compared to width. Often due to premature closure of the sagittal suture. (Human Phenotype Ontology, HP_0000268)
Link: http://compbio.charite.de/hpoweb/showterm?id=HP:0000268
